Organism: Homo sapiens
Source: DISEASES (Jensen lab), knowledge channel; confidence from 1 to 5

Genes annotated directly: confidence 5, MedlinePlus (9):
TM6SF2, PNPLA3, NOTCH2, ABCA2, TRIB1, JAG1, GCKR, APOC3, MBOAT7

Term: ICD10:K7
